Dendrite membrane
Homo sapiens, Enrichr library Jensen COMPARTMENTS

Set type: proteins located in a subcellular compartment
Resource: http://compartments.jensenlab.org/

Genes (19):
LAMP5, ATF4, WLS, SHPK, SHISA9, GABARAPL1, TACR3, SGCE, OPRD1, KCNC3, ITGA8, ATP2B1, HPCA, GPER1, TRPV1, GABRG2, DDN, GRIA1, PALM
